sta-1 (Signal transducer and activator of transcription 1)
Caenorhabditis elegans, TFLink, small- and large-scale evidence

Targets (200):
ldb-1, lys-8, bbs-8, cup-14, egg-5, pola-1, saeg-1, gst-42, nspc-17, col-63, rpl-3, nhr-253, folt-2, math-22, serp-1.1, tmed-4, hrg-1, fbxb-58, prk-2, bath-44, dod-3, egl-38, sqv-3, fbxc-29, rpl-35,
pfkb-1.1, pkc-2, scav-6, angl-1, lsy-12, ttr-53, pccb-1, set-21, srw-145, clec-186, sphk-1, dmsr-16, kri-1, hmg-6, let-2, dhc-3, nhr-208, ttr-45, dct-18, tre-3, pcp-3, nhr-132, shpk-1, pmt-1, etr-1,
fbxa-35, supr-1, mlc-2, aex-4, tim-1, sma-10, tag-96, ccch-1, ins-39, nhr-247, twk-26, nhr-252, zip-2, ttr-41, cyn-5, ckc-1, par-1, ile-2, gpcp-2, clec-66, sdpn-1, tpst-1, irg-4, srz-62, ifb-2,
clec-85, act-5, haf-9, cysl-2, got-1.2, tos-1, nrfl-1, his-1, pmp-5, cbp-3, zip-5, rpl-7A, srv-1, pmp-1, zak-1, gpb-2, sqst-3, fbxa-59, nhr-35, srh-35, lep-2, mnk, magu-2, pap-1, vha-1,
cbl-1, lfi-1, nhr-64, pept-1, vha-8, sem-5, act-1, deb-1, ceeh-1, pcp-1, clec-170, lys-6, dao-4, clik-1, zip-12, hpo-29, fbxa-19, clec-78, ttr-36, sucl-1, mlc-1, vms-1, fbxa-99, slc-25A18.1, pqm-1,
snf-10, slc-17.5, fbxa-74, cua-1, paqr-1, act-2, srv-15, tasp-1, gnrr-4, mob-2, pck-2, trap-2, ncs-5, srz-82, coq-1, fzr-1, zip-11, oac-54, thn-1, daf-3, twk-33, kin-4, oatr-1, srz-37, dod-24,
spp-8, nhx-2, vrp-1, ced-7, pals-20, tmed-12, pelo-1, sars-1, blmp-1, cest-10, pkg-2, egrh-2, olrn-1, sfxn-1.5, dlk-1, ugt-50, pqn-94, act-3, mes-3, ugt-39, clec-41, elo-5, fbxa-80, clec-140, crh-2,
gpx-7, cox-6C, unc-97, acl-8, pyk-1, vha-13, gck-1, sprr-2, sym-4, tra-1, nhr-121, pqn-27, sec-61.G, hsp-1, spc-1, dnj-28, acp-5, imp-3, nhr-31, ets-4, misc-1, arrd-3, abhd-3.2, ifc-2, grld-1
